Organism: Homo sapiens
Source: Harmonizome dataset GO Biological Process Annotations 2023
Set type: biological process
Association: gene-biological process associations from curated gene annotations
Measurement: association by literature curation

Genes (13):
AGBL1, AGBL4, AGBL5, AGTPBP1, ATG12, ATG16L1, ATG5, ATG7, FOLH1, FOLH1B, GPLD1, ICMT, LCMT1

Gene list: C-terminal protein amino acid modification
The alteration of the C-terminal amino acid residue in a protein. (Gene Ontology, GO_0018410)
Link: http://amigo.geneontology.org/amigo/term/GO_0018410
